PMC3680531-cc-12-1510-s01.pdf-24-SP100 SP100
Homo sapiens, Enrichr library Rummagene transcription factors

Study: PMC3680531
Set type: gene sets mined from supplementary tables of open-access papers
Resource: https://rummagene.com/

Genes (42):
- AIMP1 (aminoacyl tRNA synthetase complex interacting multifunctional protein 1)
- ANKRD10 (ankyrin repeat domain 10)
- ATP10D (ATPase phospholipid transporting 10D (putative))
- BICRAL (BICRA like chromatin remodeling complex associated protein)
- CBFA2T2 (CBFA2/RUNX1 partner transcriptional co-repressor 2)
- CLNS1A (chloride nucleotide-sensitive channel 1A)
- CRTAP (cartilage associated protein)
- EIF4EBP2 (eukaryotic translation initiation factor 4E binding protein 2)
- ESCO1 (establishment of sister chromatid cohesion N-acetyltransferase 1)
- FOXRED2 (FAD dependent oxidoreductase domain containing 2)
- GID8 (GID complex subunit 8 homolog)
- GSE1 (Gse1 coiled-coil protein)
- KDM7A (lysine demethylase 7A)
- LHPP (phospholysine phosphohistidine inorganic pyrophosphate phosphatase)
- LPIN3 (lipin 3)
- MAN2A2 (mannosidase alpha class 2A member 2)
- MAU2 (MAU2 sister chromatid cohesion factor)
- MFAP3 (microfibril associated protein 3)
- MPC1 (mitochondrial pyruvate carrier 1)
- MSC (musculin)
- MSI1 (musashi RNA binding protein 1)
- ORAI3 (ORAI calcium release-activated calcium modulator 3)
- PHF14 (PHD finger protein 14)
- PLA2G12A (phospholipase A2 group XIIA)
- PLEKHA1 (pleckstrin homology domain containing A1)
- PPARA (peroxisome proliferator activated receptor alpha)
- PRSS23 (serine protease 23)
- PUM1 (pumilio RNA binding family member 1)
- RAD1 (RAD1 checkpoint DNA exonuclease)
- RNPEP (arginyl aminopeptidase)
- RRM2B (ribonucleotide reductase regulatory TP53 inducible subunit M2B)
- SAXO2 (stabilizer of axonemal microtubules 2)
- SNAP23 (synaptosome associated protein 23)
- TFEB (transcription factor EB)
- TRMT10B (tRNA methyltransferase 10B)
- UQCC4 (ubiquinol-cytochrome c reductase complex assembly factor 4)
- UQCR10 (ubiquinol-cytochrome c reductase, complex III subunit X)
- WBP1 (WW domain binding protein 1)
- XAF1 (XIAP associated factor 1)
- YIPF2 (Yip1 domain family member 2)
- ZSCAN21 (zinc finger and SCAN domain containing 21)
- ZSCAN29 (zinc finger and SCAN domain containing 29)
